Organism: Bos taurus
Source: Gene Ontology annotations
Aspect: molecular function
Evidence codes: IEA electronic annotation; ISS sequence or structural similarity

Genes annotated directly (3):
- SEC11C: enables, IEA
- SEC11A: enables, IEA; ISS
- PMPCB: enables, IEA; ISS

GO term: signal peptidase activity
An endopeptidase that cleaves a hydrophobic, N-terminal signal or leader sequences from mitochondrial, secreted and periplasmic proteins.
Identifier: GO:0009003
Parent terms: is a endopeptidase activity
